nucleus (part 1 of 2)
Homo sapiens, Harmonizome dataset GO Cellular Component Annotations 2025

A membrane-bounded organelle of eukaryotic cells in which chromosomes are housed and replicated. In most cells, the nucleus contains all of the cell's chromosomes except the organellar chromosomes, and is the site of RNA synthesis and processing. In some species, or in specialized cell types, RNA metabolism or DNA replication may be absent. (Gene Ontology, GO_0005634)

Link: http://amigo.geneontology.org/amigo/term/GO:0005634
Set type: cellular component
Association: gene-cellular component associations from curated gene annotations
Measurement: association by literature curation

Genes (4880):
COPS4, HDGFL2, NIF3L1, GSK3B, FAM81B, PRAME, ZNF93, CDAN1, CASP6, MACO1, CDKL2, DCXR, PHGDH, PEBP1, PCF11, ZFPM2, TYRO3, FGF11, PSMD9, ZFP90, ZNF101, CGAS, MYF6, MTPN, LAGE3,
BHLHE22, NTAN1, DDX6, WARS1, ELP6, MYD88, ELL3, KDM6B, MLKL, ZNF30, CDKL3, SART3, IGFBP3, BTN3A3, RPL5, KDM4A, MAD2L1BP, ASB10, SEMG1, TADA3, HSPB8, SPDEF, TFEC, ZNF248, PCP4,
USP26, CLIC1, GPATCH2L, FOXP1, DDX25, UGP2, CENPK, ACTRT1, UACA, TLE2, WRN, MECOM, MYB, ZNF582, NEUROG1, ARK2C, ZCWPW1, IPO4, NONO, DNTT, DDX3X, GTF2I, PSMA1, MSH4, SHFL,
TAF10, HNRNPA0, ACTR5, AK6, BSN, NPEPL1, UBE2E1, ZNF625, KPNA6, BCL9L, NOSIP, ANKRD49, TPT1, PRMT3, ODF1, TCF15, YTHDF2, SPHK1, CELF3, HOXA7, ADRA1A, NYNRIN, TEAD1, PSME4, CBX4,
PQBP1, BRD9, FAM53C, TIGD6, FSTL3, ITK, MIDN, TET1, LMNA, HSPA1L, BARX2, KRT8, TENT4A, MDH2, KRT15, DND1, ZNF420, MAGEA4, ZNF568, UBE2O, SMYD1, MAGED1, PUS10, PMAIP1, BLTP1,
ZNF8, ARGFX, SAFB, CRK, CPEB3, IRF2BP2, ZBTB32, STAT3, PIK3R2, SLC25A1, NFKBIZ, VIRMA, ERCC6, BLMH, CDK4, ZNF124, TESK2, DACH1, CBX2, BTG4, APP, ZNF814, UBE2Q2, CUL4A, ELF2,
HNRNPLL, SKOR2, CHD3, ASRGL1, FOXK2, GCM1, BIN1, MDN1, PGK2, SLC39A11, BCL3, TCEANC2, CIMIP2C, SPANXA1, NUP153, DPPA2, ZFP41, SHLD2, PABPN1, ARPC1A, DDX49, UFL1, TFAP2A, ZNF789, PUS7,
ZXDB, FANCC, BUD23, MRPL13, LITAFD, RXRB, TIGD4, AATF, DEPDC1, RESF1, KPNA1, LTA4H, MAGEA2, BMAL1, SUMO4, POLG2, POLDIP2, MX2, COQ7, JMY, SMG6, ZNF711, RAB3IP, FMN2, LYAR,
INTS10, RUVBL2, ZNF830, PSMB5, ESX1, BBX, ARRB1, SUMO2, FERD3L, RPL17-C18orf32, CPNE3, DAXX, H2BC18, FOXK1, ZNF12, MT1G, SFMBT1, MLXIPL, TADA2A, NLRP5, PRMT6, PTMS, LTF, DPPA3, CCNP,
DUX4, ZNF704, LATS1, CCND2, DFFA, HBP1, MAU2, NAB2, NOCT, PTPN12, GSKIP, CSNK2A2, ANKRD2, AKAP8L, ADAT3, DMRT3, UBLCP1, FAU, RALYL, CHORDC1, POGK, HYLS1, RPS27L, SIX3, NAT14,
RCAN2, ZNF454, CMTR1, PPARD, CTDSP1, LYRM4, MED16, EEF1G, POLR2K, NANOG, ARPC3, ZBTB10, TSPYL5, MN1, MAGEB3, ZNF440, INSM2, POLR3GL, ZNF681, SMC4, MAPKAPK5, POLN, TP63, NT5C, PIERCE1,
MACROH2A2, TDG, LMNB1, SMAD5, ANXA1, PHF1, DDX54, ASPSCR1, INTS11, ZBED4, CCNL2, RNF8, INKA1, H2BC9, FXR1, H2AC6, TINAGL1, HELQ, GARIN3, DHX33, ZNF302, NEIL1, MYEF2, NIBAN2, ATAD2,
UBE2F, GBX1, UBE2E3, NRIP1, ZFP92, TCP10L, PARP4, DHX16, PPRC1, PSMD11, IER5, RTF2, MKRN2, IRAK2, SETMAR, OVCA2, SYK, ETV3, SLFN14, NME7, DUSP5, TP53BP2, RAPGEF5, USP13, USP17L24,
FUS, PCIF1, COPS6, TIGAR, SMARCC1, ZNF888, FOXM1, MED21, ERCC2, LIN54, RBM4, RAD21L1, ADNP, LANCL2, CRYGC, SIRT2, TIMELESS, PRMT8, NAA20, ZNF320, PLK4, FAM107A, PSMD13, TYK2, TESK1,
CSNK2B, ORC6, LOC102724560, H3-7, TRIM39, IRF5, LIMK2, PARP15, DUX1, ZNF14, KHDC3L, NOTCH4, PAPOLA, SP7, C2CD4B, PSMD4, USP22, MED23, IDH3A, USP30, FOSB, PRDM15, CALR, GPR88, FER,
NEUROD6, F8A1, BARX1, CSNK1G1, DUSP18, MEIOB, MYPOP, ZNF10, DDX51, DYNLL1, ZNF717, SNCA, SALL1, PNKP, SKP1, MSANTD4, ZNF793, MRTFA, VDR, SMG7, EXD2, GTF2E1, CUL1, FSD2, MCM3,
DCUN1D2, ZNF441, KAT6A, NF1, MED17, BLZF1, MED18, SF3A3, USP17L11, CENPX, MAGEA3, EFTUD2, ZNF347, HDGFL1, ERBB4, DDX19B, ADAR, DPM1, SF3B1, GNPDA2, H2AJ, NEUROD1, FANCE, TAF5L, HEYL,
SMAD9, PRDM14, TBX20, TSNAX, GLRX2, ACSS2, FAM120B, TCEANC, DDB2, RBBP6, DMWD, KPNA5, BHLHE41, EIF2S3, PKN2, TLK2, PTP4A3, DDIT3, ZNF467, HOXB1, ADIRF, NOX4, CDCA4, CHCT1, RBP5,
ANKRD1, ZNF174, C9orf72, PBX1, GMEB2, ZNF705D, EIF2S2, RERG, RBM22, DPY30, SAV1, FAM53A, SMC5, FAM47E-STBD1, TAF1, PRDM5, SP3, PPP5C, UBE2D3, HNRNPUL1, MRE11, VGLL3, ZNF74, H2AC20, CTNND2,
HES6, EGR1, ZNF529, CCNL1, SMAD4, CDCA5, NKX2-4, ATOSB, SLTM, ISG20, RPS27, TEX55, CENPL, PSMC5, SPRYD4, KRT73, MOB2, ZNF296, ASH2L, UBN2, GRAP2, LEUTX, PRKCI, GAMT, HELLS,
CITED4, PYROXD1, PCGF1, PSMC2, CASZ1, PEDS1, ACBD6, MED27, BAG5, IFI35, PRDM16, STK39, SAMD11, POLR2F, COPS7A, ZNF341, NKAPL, EEF1AKMT2, SRPK1, RPS4Y1, ZC3H8, ZNF750, MED24, LSM8, NAA16,
RBPMS2, SYNPO2L, DNMT3A, SPIN4, MBD3L4, FOXN3, ZNF180, TERF2, ZNF317, GPATCH2, TRIP4, H3Y2, LBHD1, ZNF630, EHMT1, AHR, HOXD1, ZNF436, ARID2, EDF1, RBM38, KHDRBS1, ZNF181, CC2D1B, TRMT10B,
SUDS3, NAA38, GAPDH, CAMK2D, PRCC, ZNF343, ZNHIT3, MPLKIP, ZNF664, IDE, TTI2, MAD2L2, GSN, PTTG1IP, MAPK12, ZBTB1, THEMIS, HDAC2, CCDC137, XRN1, BRD7, MED14, PIWIL3, RLIM, ZNF791,
HSPA1B, RFX3, SAC3D1, VPS4B, SORBS1, SSX7, TRIM52, AKT2, ZNF501, WAC, MAPK1, UHRF1, ZNF644, CENPW, ZNF536, LUC7L3, ACTL7B, TSPY10, H2AB2, KDM5B, UTF1, KNTC1, NFATC1, XPO7, H1-0,
PPM1E, JUP, QTMAN, MED10, ECPAS, MAML1, AK1, MBLAC1, ZKSCAN7, MOB1A, PKIG, POLE, CDT1, NEUROD2, CDADC1, AKAP3, RDH10, ARPC5, RTKN2, NSMCE3, PANK2, ZNF391, TLE6, ZNF136, ZNG1E,
EN1, FOXH1, ZNF709, SCAI, ERBB2, CITED2, WHR1, USP24, ZBTB49, BORA, DPEP2, CHCHD10, CLSPN, MOCS1, KIF22, HIVEP1, TLK1, ZFP28, ASF1B, SFPQ, HYPK, DNAJB7, SVIL, AGO3, SF1,
ASF1A, JRKL, SMARCB1, H2BC12L, FIRRM, USP3, UBE2D1, WNK1, SYNPO, SLC2A4RG, RREB1, OTUD3, GMCL2, UBE2D2, RSPH1, RBBP4, USF2, ZNF502, PICALM, NR1H4, SLC52A3, GRB2, AQR, CARD19, OTUD7A,
DNA2, ZNF25, NOL9, USP45, PTPRN, ACTL7A, RBMS2, MEF2C, SPACDR, SAP30BP, WDR48, RAD18, EEIG1, H1-3, SHOX, CHMP4B, SIK2, KRT13, MAP2K1, MLLT6, PSMB11, STC1, PHF7, PARP9, CBX8,
CRISP1, AAAS, ABHD14B, OMP, OAZ1, SNU13, POLR2A, HFM1, CDC6, CREB3L3, H1-8, PSMA6, CDC7, GABPA, GLIS1, USP39, BCL2, WBP4, CIDEA, RPL6, ISL1, ANXA10, USP17L21, RGS14, GZMA,
TCF19, ANAPC5, POLH, STAP1, TRUB1, FAM170A, PUS3, RAD51B, RBM42, CDKL4, BEX4, TCEA2, UFD1, SNURF, CNOT12, SF3B6, EIF4A1, APOBEC3D, HSPA8, ZNF385A, VGLL2, FKTN, UBXN2B, PRPF18, ADAM19,
ANXA3, E2F6, ZNF816, GTF3A, ZNF578, OOEP, ZNF254, GINS3, GRWD1, PCGF2, MDM4, CCNB3, WAPL, STK38, UBB, RERE, MCRIP2, GATA2, NCOA3, NUDT3, AP5Z1, TCFL5, BCL10, UBD, SMAD7,
HHEX, ZCCHC18, CENPB, RNF14, RMI1, TUBB6, TH, CSNK2A3, HSF1, NAP1L2, FUBP1, RANBP9, ZNF580, HASPIN, SNUPN, SRSF10, H4C7, MATR3, ETV1, ZNF69, SART1, ISL2, MDM2, CDC25C, BABAM2,
GNL1, ATF7, SYMPK, SERTAD3, SARNP, EHMT2, RPL10A, DUSP3, SRRM2, API5, ZNF354C, ASCC3, HOXB9, DCUN1D1, BATF, C9orf78, PABIR1, SSUH2, SIX1, EZHIP, ZNF219, EYA2, ATRX, FGF14, ZNF281,
ZNF780B, CRTC3, ZIC2, EEF1A2, RNF113A, CREB3L1, VRK3, CHCHD2, NKX2-2, LRIG1, SMC3, HID1, CAMK4, KRT76, PARN, BAZ1A, HMGB1, YBX2, NXF3, MAPK6, ZNF804A, ARB2A, GINS2, TTBK2, BPTF,
RGS12, G2E3, SLFN11, MINDY4, ZNG1F, PRDM10, NTMT2, RAD51C, DMRTC1, MED4, SUPV3L1, KRT6A, PPP6R3, FEZF2, PTTG2, USP35, OLIG3, HAPSTR1, CLUL1, PKIA, S100B, KCNIP3, QRICH1, KMT2A, INTS15,
ZNF649, MTREX, PRDM13, SWT1, KARS1, METTL23, TBX6, CABIN1, VRK2, KPNA2, TMBIM6, ENO1, ETV2, LCORL, SYF2, ATXN7, ZNF324B, DLGAP5, ZC3H12B, HOXC10, GLUL, REXO1, USP17L5, L3MBTL2, KDM3A,
DTYMK, HSBP1L1, INTS12, ZFP30, MANF, HDAC7, PRKAA2, TRIM32, RUNX2, NDRG1, MCM3AP, SMIM44, PSMB2, POLR1B, GLRX3, RBP1, HNRNPDL, DYRK1B, ZNF669, POLR2B, SPAG8, HOXD10, HSFX1, SNRNP27, TBX15,
UMPS, ZNF541, CFAP298, GATAD2A, SPMIP6, MYBL1, ZC3H4, USP17L3, ZNF184, PAX7, PPP1R8, HOXC5, WDFY1, SOD1, XRCC5, SSX4, ZBTB5, KPNA3, IRF2, TBX10, HIPK4, NCAPG2, NR0B2, USP7, CIBAR1,
DPF2, PRDM6, NSMCE2, NUP42, NAP1L1, MPZ, MSL2, RPS7, SET, MTF2, DET1, EGLN1, PTK2, AKR1C3, APOBEC3B, FBXO11, ERCC8, ZNF879, TRIM69, TXN2, MVP, RAB2A, CRX, ZNF76, CACYBP,
ERG, HOXC11, NUPR1, RRAGA, RBMY1C, TFDP1, MYPN, DNMT3L, ONECUT3, H2AC21, SUPT5H, LRIG3, PCGF5, MTOR, NUMA1, KLKB1, APOBEC3H, ZNF329, DOT1L, CDCA2, OGT, BIRC5, PTPN14, TRMT112, NR2F1,
NOS1AP, SYNCRIP, IGF2BP1, ZEB1, PLK2, CIAO2B, NUDT16, NFX1, CSRNP3, MEN1, CYB5R2, ACAD9, ZNF611, BTG2, GNL2, SUFU, CNOT2, TRIB1, TECR, DMRT1, IFRD1, ADARB1, RRAGC, NSUN2, ESRP1,
ZGLP1, NOTCH1, BIRC6, THEMIS2, SNRK, RCAN1, SPDYC, HOXA3, ZBTB42, TRAF4, LDB2, UBE2N, H2AC19, MAPK4, CHEK1, CCDC174, DIS3, DLX1, CPNE1, MAGI1, CDK17, MACROH2A1, MASTL, H2BC1, CCNDBP1,
RMND5B, ZNF624, ZNF572, PTGES3L, NAP1L4, ZNF79, TRNP1, TPI1, PPP2R5C, CDK12, TC2N, CPSF6, IRX2, FGF1, CTCF, ADD1, CCNK, HIKESHI, MGRN1, ELF5, GATA6, RPLP0, HNRNPCL3, MYO6, FGF12,
RMND5A, RNF138, DONSON, ZC3H14, RPS6, POLR2D, TMSB4X, MSH2, KLF1, COPS2, AGTPBP1, SMIM45, TUB, ZPR1, ZFHX2, LBX2, KHNYN, USP17L10, PHF6, UBR5, TNIK, PTK2B, PSMB9, SASH3, SERF1A,
PAX2, ZNF326, PPAN-P2RY11, ANKRD11, NCOA4, S100A4, NEIL2, RBM45, PHAX, THRB, PRKX, ASCL2, EPC1, OSR2, VSX2, PFDN2, RNASEH2A, NFATC2, GSK3A, KIF18B, RIPPLY1, METTL13, TRPM6, AMDHD2, FANCD2,
FOXN4, PRDX4, NR3C2, USP5, GDF15, DEK, LIN28A, GDNF, ZNF33B, SNW1, RBM46, CEBPD, TULP3, ZNF619, NEDD9, GON4L, NKX6-2, RPAP2, USP46, LHX6, RBM5, DMRTA2, RALGAPA1, MAPKAPK2, RRAGD,
CCNQ, KRT7, FAM53B, HNF1B, MEGF8, GEMIN2, ZFC3H1, PTBP1, PHIP, STK33, POLR2C, SEC14L2, PIK3R1, TJP3, TKFC, BAZ1B, XPA, GMEB1, PIWIL1, DCLK3, FAT1, PSMA3, PIAS1, RPRD1B, BACH2,
MIER1, DAZAP2, PHB2, USP50, PABPC5, NXT2, BIRC7, RARS1, PPM1A, MT1X, HSPA1A, CELF2, CEBPZ, WDR77, HELT, MCIDAS, ZBP1, NABP1, INAVA, DDX11, HOMEZ, LOC102724652, MED11, TOP2B, MEAF6,
UBE2L6, SMARCA1, BAZ2B, PHF13, UFSP2, TAF5, CALB2, WBP2NL, ANKLE1, MUSTN1, MFAP1, CXXC4, CRTC2, TAF4, TSLIG1, NACC1, RNF112, USB1, REC8, SERPINA2, VDAC2, HNRNPU, KAT14, CDC34, ZNF584,
DUT, IRF2BPL, TBX19, PBX4, YLPM1, HIVEP2, NANOS2, TFCP2L1, BEND6, ZNF891, SCCPDH, KLHL15, PSMC3, CEMP1, RBFOX1, ZBTB40, CASP14, FEV, ZNF665, ZNF140, WDR4, PCNA, ISOC2, NR0B1, DNPH1,
GLI1, MLH3, HOXB5, PDHA1, TGFB1, HESX1, GATA4, ZBTB6, BCL6, MBD3L3, ISG20L2, CLOCK, XRRA1, THAP5, AIF1, CREBZF, KIF23, ESRRA, EML3, NDUFA9, PPP1R10, RAD52, SIX4, USP11, GARIN4,
S100A13, MAP3K7, ZNF700, MAGEB17, NAA10, MDFIC2, CDKN1C, ZNF366, FOXB1, PIBF1, PROX1, SMOX, RIOK2, SIRT1, ZNF48, RAD54L, RUVBL1, CDK14, DACT1, DDX17, SLF2, DUX3, COMMD3-BMI1, MMS22L, VPS72,
SPHK2, NUP37, CCNT1, TDRD3, TBX5, GOLT1A, GATA1, PCLAF, MIA3, TRMT10A, USP34, IP6K1, DUSP9, BRDT, RIPK3, NEK11, SIN3B, H1-4, KRT9, NFRKB, USP17L13, TEKT2, CDKN3, MACROD1, DHRS4,
MRPL44, SMARCD2, CTNNBIP1, MYH9, ANG, MKKS, SBNO2, PDLIM4, SNRPB2, INTS2, HIF1A, CRADD, LBX1, DES, CAVIN1, SWI5, DHCR24, GTF2F1, CPEB2, SLC25A42, DUXB, BRSK1, PURG, DUSP29, PRC1,
CRLF3, UBE2L5, FMR1, XIAP, SLC30A9, MAFF, OLIG1, CEP57, HACE1, PABPC4, UBOX5, CWC25, SCMH1, GATA5, ITGB3, TIMP3, RNF4, DCUN1D3, IRF7, GNAS, PRKCA, ZNF790, ALOX15B, FIZ1, H2BC13,
SSBP1, CSNK1A1L, UBL4A, PSMB4, PPP2CA, FTSJ1, CENPU, GPRASP1, FOXA2, NCOA2, CBY1, PRMT7, PIWIL2, ABT1, NPM2, TFAP2B, EIF4G1, TOPORS, NR4A1, CGGBP1, PKMYT1, AXIN1, HOPX, JUND, PDCD11,
DUSP11, ATF6, MFAP3L, STH, ZNF607, SLC25A15, DPRX, RB1, RMI2, ZNF729, VCX3A, ZNF728, NFATC4, ALKBH6, PKP2, ATF4, ZNF225, OIP5, ITPKA, STOX1, PPARA, WT1, SUPT16H, PHF10, YWHAQ,
ZNF410, IRF1, INKA2, STAG2, MCL1, CCND1, NR2F2, TRNAU1AP, NKX2-6, RSBN1L, PCYT1A, RIBC2, TARDBP, BMP2K, H2AP, RPS6KB1, SENP1, KDM5A, ZNF672, HDAC10, FOXF2, NOC2L, ARHGAP11A, THOC1, DGKQ,
NKRF, BLOC1S2, ZSCAN2, MPHOSPH8, SPOPL, TCEA3, SAMD1, PLEKHG4B, AK9, NANOS1, EGLN2, RBPMS, PMP22, GTF2IRD1, POGZ, TAFA2, LIN28B, PRKCB, ZFP64, NIT1, ZNF226, MAPK3, EIF6, CACTIN, CCAR1,
ZNF677, RPAIN, FBL, ZNF540, MECP2, HDGF, TCERG1, ZNG1C, SRARP, NELFCD, ERI1, SRP14, SAXO6, CHD7, LSM4, DGKI, USP36, BRMS1L, FOXP3, EXO5, MAGEB5, RAD21, IP6K2, TFDP2, BICRA,
NSG1, CTSG, PLAAT1, PUS7L, CHD8, TNPO1, NMD3, NFYB, CLIP2, RORB, RGS3, RASSF3, DCAF6, PEX14, CCDC169-SOHLH2, METTL1, RBBP7, ZNF77, RNASE7, MAFG, PAXBP1, TADA2B, AK8, XBP1, CDC5L,
KDM1A, SPNS1, TSHZ1, HOXB6, ZNF433, VTA1, PPARG, EZH1, PPM1N, STRA8, ZNF764, CUL5, GTPBP4, ZFP82, RBM11, MORC2, ENC1, CASP7, SCX, HMGN5, ESR1, H1-7, FABP12, ZBTB33, LEF1,
SF3A1, RYBP, APPL1, PYDC1, ZNF16, SETD7, ANXA4, ANP32B, POU2F3, SOBP, FLG, MAGEC1, HIC1, HSP90AB1, RBX1, PAXX, PNO1, NOAZFP, MAGEB6B, STRADB, CDC45, HOXB2, TOX4, LAMA5, ENDOG,
PSPC1, ZNF773, ZNF549, PIAS2, PPIL2, REXO2, HEXIM2, CENPN, POU2F1, TESC, FANK1, PARP14, MCM10, USP15, RNASEH1, TMEM115, MAF1, VAX1, ZBTB47, PCID2, EEF1D, DNMT1, GNB1L, NXF1, ACTR6,
TMEM192, PRPF8, XAB2, H1-5, PURA, GFI1, MAPK13, ARIH2, PADI6, DUSP28, ZFP36L1, RPP30, REST, NOTO, MXD1, H2BC5, YEATS2, IMPDH2, ARL4A, PPEF1, SKIC3, TOP3A, ZNF837, RBM15, IKBKG,
BUB1B, MEF2D, ZNG1B, GATAD2B, ZNF566, PPP6R1, SNRPC, HMX2, UPF3B, ZNF571, CLNS1A, ANP32E, SEMG2, HTRA2, LRRC41, MYCBP2, MCM5, FABP9, ZNF236, ZNF385D, SAP130, RNF6, KRT1, UNC13D, SEPTIN7,
ZNF684, NR1I2, FASLG, PABPC4L, PRDM2, BRD2, ZNF846, NCAPH2, ALKBH8, CCDC82, SS18, NKX2-8, CACNA1A, NIPSNAP3A, PLSCR1, PELP1, SERGEF, MAGEE2, ZBTB38, ZNF780A, ZIM3, SNX10, VCP, RFC4, AIFM2,
DCPS, ZNF668, TRMT10C, CELF4, PADI4, MUTYH, CCNI2, EXOSC5, CHAF1A, MOV10, AHNAK2, C16orf78, INO80, DAPK3, NR2F6, RBMS3, SOX18, HOXD3, RNF25, RFXAP, WWTR1, CALM3, TSPYL4, PCBP2, ZNF638,
NKX2-3, CCAR2, KRT4, ZNF530, USP18, ZNF367, PFKP, PRKAG1, SPATA33, RIMBP3, TRAPPC12, ZNF514, ZBTB16, PSMD1, UBTFL1, MAML3, ZNF23, RTCB, H2BW1, JMJD7, PRDM12, RPL10L, GPATCH1, SOX9, SAE1,
DUXA, TIGD3, ZMYM2, TRIM22, AGO2, POLK, BATF2, MYBBP1A, RRN3, CDC25B, ANKRD23, PSMG2, LDHA, LMX1B, LOC124905412, SPPL2A, MED30, ZFP62, FLNA, TALDO1, CCDC124, URI1, SLC11A2, FAM111B, MEF2A,
ZYX, CBX3, ZNF594, ZNF599, TADA1, RALGDS, CDX2, HSBP1, TICRR, NCOA6, ZNF875, GPBP1L1, ZNF354B, PRKN, RUNX3, UIMC1, TEX19, INSR, PNRC2, PTMA, FYN, NFATC3, USP42, ZNF878, PSMB7,
MX1, OAZ2, MKNK1, USP25, KLF7, TIGD2, SF3A2, ZNF154, SUV39H1, HSPA2, CLK3, ARID5A, SAGE1, RHNO1, HSPB1, GAPDHS, H2AC14, DDX5, USP29, INTS7, HNRNPD, STAT5B, TRIM8, SUPT3H, COLEC11,
ZMAT2, SRY, JMJD8, NLRP12, EXO1, USP17L17, ODAM, APLF, CENPM, TEX35, CEBPA, PRPF19, EIF2B5, TRA2A, DGKZ, ALYREF, CSNK1G3, SRSF7, CAPN3, FOXJ3, H2BC11, ZNF852, AMMECR1L, SRRM1, H2AC25,
NEDD4, PLK1, ANKRD16, LSM3, TESMIN, BCL2L15, H3C13, HOXC6, NMI, MED8, BTBD8, SKOR1, BCLAF1, BRIP1, ZNF438, MED20, HMGN1, SETX, RBAK-RBAKDN, MYRF, HIRA, TCEAL7, PRRX2, MKI67, MAEL,
NUDT16L1, MMP14, ZNF569, TSSK2, ROPN1, PPP1R13B, MAGEH1, UTP18, ZNF746, ZGPAT, RAD54L2, DDX3Y, COMMD5, MALT1, ALX1, PPARGC1B, TAF15, MOB3A, KAT7, CENPC, GSTM3, SMARCA2, GZMB, ARID3C, ZNF135,
ZNF354A, NECAB3, MED26, H2AC4, ZNF485, FOXO3, PSMA4, HERC2, ZNF587B, LACC1, MT1E, CENPF, ZNF432, SETD6, CCNG1, UBE2I, SCML2, PRMT5, DZIP1, ZNF521, BARD1, SRSF11, DNAJB8, EMP2, ZNF333,
CNOT8, SAMD7, NEXMIF, PRDM11, STAT5A, SSB, PPIA, TLE4, NUDT4, SPANXD, H1-1, DNAJB6, SAAL1, ZNF429, BRAT1, IZUMO4, BHLHA15, POLR2H, NKX3-2, TSBP1, BHLHE23, ACR, ZNF768, EHD3, LDOC1,
NABP2, IP6K3, ZNF484, NFKB2, LTO1, ACAD11, BARHL2, ACADM, DNAJB2, ADCY10, ZNF641, ONECUT2, NCOR1, UBIAD1, BEND2, NCBP2, PCGF3, NANOS3, PPM1G, ACTL6B, SNRNP25, MBD3L1, LPIN2, WDR20, RPL9,
S100A7, GABPB2, CDX1, SLC19A1, POU4F2, HOXA10, IRAK4, STX1B, SALL4, ZNF585A, EBF3, RBMY1B, DSG1, NSMF, IRF8, PDE4DIP, BNC2, PRKDC, ZRANB1, USP4, TP53RK, WAS, SIX2, ECSIT, TSPY4,
CCNA2, UBE2W, ZNF121, STAT2, ARL6IP4, STK35, EMX2, TRRAP, SNAPC4, H1-6, LONP1, GCFC2, NAA15, RELB, DNPEP, LHX3, NKX6-1, DNAJC8, HAT1, EHD2, PAGR1, ZNF416, GINS1, EHF, LOC112694756,
FAM193B, ZNF37A, ZNF337, NFKBID, EPN3, SEPSECS, MAPK10, RBFOX2, E2F1, BATF3, MCM6, HNRNPCL1, CECR2, NXT1, SNAPC2, TRAF7, USP1, PKD1, BRWD1, PLAA, PRR11, NFE2L2, TPPP, GLI3, VPS4A,
MTA1, GADD45B, LTV1, BRD3, ZNF556, FOSL2, ZNF805, KATNB1, ANHX, ETV3L, CXXC1, FBF1, HLF, CUX2, ASPM, MT4, RBM7, RPSA, ACTG1, GTF2H2, ZBED1, ZNF445, ZNF778, ZNF415, USP48,
PTTG1, H2AC12, HDAC1, RANGAP1, MEIOSIN, HDAC11, NR2E3, PCNP, SENP2, FOXO1, PAGE4, P3H1, PTP4A2, TES, JADE1, IKZF1, CHAMP1, GSC2, HNRNPM, TRIM7, MKX, NFE2L1, PARP10, A1CF, NKX1-2,
RELA, USP40, OTUD7B, EXOSC2, CDYL, ZNF85, TSC2, GPS2, USP9Y, SP140, IRX4, DCAF7, FOXP4, STAT6, PIR, ZNF577, ZFTRAF1, THRA, FOXJ1, DRG2, RANBP6, PXK, THOC7, SNRPA1, ZNF419,
EEF2, TUBB4A, SFMBT2, HTATSF1, ELAC1, MTA3, HIVEP3, PLK3, ZNF786, ZNF224, SLBP, EID3, RAD23A, ZNF28, LDLR, DNTTIP1, MESP2, FBXW7, KPNA7, PDHB, PAPSS1, GNA13, FEM1B, RPS6KA4, CDK19,
NACC2, INPP4A, LMO2, AKAP17A, MPO, ZBTB8B, GRHL2, ASCC2, ZXDA, HLTF, SDCBP, FBXO25, GBP4, CT45A1, APEX1, FOXE1, SMG5, UBE2T, TRIAP1, ZNF24, MAGEC3, NUDT1, STAG3, WIZ, HSPA4L,
SOX17, HPSE, IRF3, MT1A, MSGN1, POTEF, HMBOX1, FAM50B, HORMAD2, RSRC1, SS18L1, PTPN18, BOK, TFAM, TJP2, EID2B, METTL4, ZNF792, BRD1, ZNHIT1, SPDYA, LOC390937, DNAJC5, ILRUN, SETD2,
POU4F1, MYOCD, MDFI, SENP6, DDX1, NDC80, U2AF2, RTCA, YY1AP1, ZFY, RNGTT, ZNF91, H2BC15, S100A1, INO80D, ARIH1, ZNF654, TOX3, NUDT21, DKC1, ELAVL1, ZC3HAV1, FOXC1, PBRM1, TIGD7,
CNOT7, ZNF473, INIP, NHLRC1, CREBRF, ASH1L, LIMD1, CDK11A, UBE2V2, PIP4K2B, PHF11, DHX36, ZNF33A, AHCTF1, SHMT2, RPL27, ZNF83, ALKBH2, H2AL3, LDHAL6B, TET3, E2F3, ZNF527, HMGN4, BTK,
PMP2, ARHGEF5, FAM120A, SSBP2, HNRNPH2, PPIL1, POLM, HSP90AA1, MYLK2, ISY1-RAB43, YWHAB, ANKRA2, ZNF547, ZNF17, SOX3, MAFA, TERF1, ZNF655, KHDC4, VRK1, OVOL3, MAT2B, ACP3, DDIAS, WDR62,
ZIC5, RD3, RGS7BP, HINT3, ZNF43, CDK2AP1, RPA4, YBEY, EXOSC3, DROSHA, TPR, BPNT1, ITGB1BP1, PPP4C, MYH10, POLR3G, AMBRA1, TUBA3C, SETBP1, DMRTA1, BAG3, PARP11, NR1H2, FUBP3, STRIP1,
TFEB, METTL16, NIPBL, MEOX2, NR1I3, ANKRD54, PWWP2A, ZNF585B, SERPINB6, ATF5, MED7, LOC107987545, UNG, ATE1, YEATS4, ONECUT1, DUSP21, ZNF335, YAF2, SREBF2, PRKACB, MACROD2, IPMK, RCAN3, JARID2,
EIF2AK2, PGR, SALL2, COPS5, BNIP3, CALCOCO2, BRF1, CCNB1, CUTC, CTNNBL1, PDE2A, IWS1, ZNF554, MED9, DPF3, S100A12, USP17L1, IRX6, PABPC1, REXO5, CCNO, XPC, GMNC, ELF3, TNFAIP3,
TUBB3, MLLT10, BNIP3L, TBCB, DMRT2, H1-10, BASP1, GLIS2, PADI1, TLE5, ACOT13, DTNBP1, ST18, CTNND1, LYN, RNF169, EVX2, ZNF350, NDUFAF6, DHRS2, HNRNPAB, WBP2, UBAP2L, CT45A5, RBMS1,
ZNF774, TEKT5, OGG1, MAD1L1, MAFB, TMEM250, NFIX, RBMX2, DUSP10, ZNF7, PBXIP1, CIART, IQCN, KRT5, SERPINB3, ZNF653, CELF5, ATOH1, HOXC8, LOC102724428, KAT8, ZNF615, SNF8, ATOH8, RECQL5,
SETSIP, CAMK2A, ETV7, ATM, HABP4, APOBEC1, LHX8, RGN, KLF6, ZNF543, CALB1, APLP2, H1-2, SETD4, ANXA13, BRCC3, ZNF777, MYT1L, PANK1, PURB, PADI3, MSH6, CENPP, PTPN2, CSNK1E,
NME2, TCF7L2, CD274, MAPK14, ZNF395, SUPT7L, PHLDA1, SCAF8, GTF2A1, ZNF600, MAP3K7CL, TOMM34, ZNF418, RYK, PPP6R2, HCFC1, RING1, CENPS-CORT, HMGA1, PRMT1, PPEF2, RABGAP1L, IRAK3, NRF1, TOX2,
HUS1, NCAPD2, SOX15, MORC4, FRAT1, ZNF266, SMTNL1, SPINDOC, MESP1, PANK4, PWWP3A, DNAJA3, FAM120C, RABL6, DNAJC9, SPZ1, EID2, SPRY2, ESRRB, EEF1E1, MLLT3, C2orf42, PRIMPOL, TCF7L1, ZMYM3
